# histone H4K91 ubiquitin ligase activity

Organism: Gallus gallus
Source: Gene Ontology annotations
Aspect: molecular function
Evidence codes: IEA electronic annotation

Catalysis of the transfer of a ubiquitin molecule to histone 4 at the lysine-91 residue.

Genes annotated directly (1):
- DTX3L (deltex E3 ubiquitin ligase 3L): enables, IEA

Identifier: GO:0141000
Synonyms: histone H4-K91 ubiquitin ligase activity; histone ubiquitin ligase activity (H4-K91 specific)
Parent terms: is a histone H4 ubiquitin ligase activity
